# GO0007608 sensory perception of smell

Organism: Mus musculus
Source: miEAA, miRWalk GO mature

microRNAs (10):
mmu-miR-17-5p, mmu-miR-24-3p, mmu-miR-324-3p, mmu-miR-541-5p, mmu-miR-223-3p, mmu-miR-15a-5p, mmu-miR-26a-5p, mmu-miR-340-5p, mmu-let-7b-5p, mmu-miR-9-5p
